Organism: Dictyostelium discoideum
Source: Gene Ontology annotations
Aspect: molecular function
Evidence codes: IEA electronic annotation

Genes annotated directly (1):
- DDB_G0269046: enables, IEA

GO term: proton-translocating NAD(P)+ transhydrogenase activity
Catalysis of the reaction: H+(in) + NAD+ + NADPH = H+(out) + NADH + NADP+.
Identifier: GO:0008750
Parent terms: is a proton transmembrane transporter activity; is a oxidoreduction-driven active transmembrane transporter activity; is a active monoatomic ion transmembrane transporter activity
